# Microphthalmia, syndromic 2

Organism: Homo sapiens
Source: DisGeNET, all sources
Class: Disease or Syndrome

Score 0.3 or more (1):
BCOR

Score below 0.1, mostly text-mined (5):
GLI1, LAMB3, NFIC, NHS, OTC

UMLS: C1846265
